Organism: Homo sapiens
Source: Probes & Drugs

Targets (10):
- TP53 (tumor protein p53): biochemical pActivity 4.5
- KMT2A (lysine methyltransferase 2A): biochemical pActivity 4.4
- KDM4E (lysine demethylase 4E): biochemical pActivity 5.2
- FBXO3 (F-box protein 3): biochemical pActivity 5.35
- MEN1 (menin 1): biochemical pActivity 4.4
- REP: biochemical pActivity 5.7
- ALOX15 (arachidonate 15-lipoxygenase): biochemical pActivity 4.9
- OPRD1 (opioid receptor delta 1): biochemical pActivity 5.0
- MAPT (microtubule associated protein tau): biochemical pActivity 4.8
- OPRM1 (opioid receptor mu 1): biochemical pActivity 6.52

Compound: Eseroline
